Disease: spermatogenic failure 21
Species: Mus musculus
Database: Alliance of Genome Resources disease annotations
Description: A male infertility due to acephalic spermatozoa that is characterized by acephalic spermatozoa, reduced sperm number and impaired sperm motility that has material basis in homozygous mutation in the BRDT gene on chromosome 1p22.
Identifier: DOID:0070163
Synonyms: BRDT-RELATED CONDITION; SPGF21
Parent terms: is a autosomal recessive disease; is a male infertility due to acephalic spermatozoa
Evidence codes: IEA electronic annotation

Associated genes (1):
- Brdt (bromodomain, testis-specific): implicated via orthology, IEA based on BRDT (Hsa)
